TUBA1B (Homo sapiens): relations recorded in MSigDB transcription factor motif sets

TUBA1B has its expression controlled by EGR4; ETS1; ETS2; GATA2; NRF1.